# factor XIII deficiency

Organism: Homo sapiens
Source: Rat Genome Database disease ontology annotations
Evidence codes: EXP inferred from experiment; IAGP association of genotype and phenotype; ISS sequence or structural similarity

A blood coagulation disease that is characterized by easy bleeding, has symptom prolonged umbilical cord bleeding, epistaxis, bleeding of the gums, menorrhagia, recurrent miscarriages, abnormal scar formation and wound healing, and hemarthrosis, and has material basis in autosomal recessive inheritance of mutation of the F13A1 or F13B gene, which encodes Factor XIII, formally known as fibrin stabilizing factor.

Genes annotated directly (3):
- F13B (coagulation factor XIII B chain): EXP from CTD PMID:2334637; IAGP from ClinVar; IAGP from ClinVar PMID:22353194; 2 more
- LMAN1 (lectin, mannose binding 1): IAGP PMID:9546392
- F13A1 (coagulation factor XIII A chain): EXP from CTD PMID:1644910; IAGP from ClinVar; IAGP from ClinVar PMID:10877543; 7 more

Identifier: DOID:2211
Synonyms: F13B-RELATED CONDITION; Factor XIII Deficiencies; factor XIII deficiency disease; hereditary factor XIII deficiency disease; Laki-Lorand factor deficiency
Parent terms: is a autosomal recessive disease; is a hemorrhagic disease; is a Inherited Blood Coagulation Disease; is a Coagulation Protein Disorders
Child terms with annotated genes: Factor XIII, A Subunit, Deficiency Of (1); Factor XIII, B Subunit, Deficiency Of (1)
